Disease: Disruptive Behavior Disorder
Species: Homo sapiens
Database: DisGeNET, all sources
UMLS: C0012734
Class: Mental or Behavioral Dysfunction

Score 0.3 or more (2):
DRD4, S100B

Score below 0.1, mostly text-mined (11):
COMT, CYP2D6, DRD2, KRT7, MAOA, PRL, SLC6A3, TAL1, SCLY, OSR1, LOC107987479
